# regulation of nervous system development

Organism: Bos taurus
Source: Gene Ontology annotations
Aspect: biological process
Evidence codes: IBA biological aspect of ancestor; IEA electronic annotation

Any process that modulates the frequency, rate or extent of nervous system development, the origin and formation of nervous tissue.

Genes annotated directly (3):
- RTN4 (reticulon 4): involved in, IEA
- GBX2 (gastrulation brain homeobox 2): involved in, IBA
- GBX1 (gastrulation brain homeobox 1): involved in, IBA

Further genes annotated to more specific terms (150):
TRIM32, ZNF488, ISLR2, MT3, IGF1, HES1, DLG5, MAP2, CUL7, EFNB3, NR1D1, HEYL, PTPRS, SMARCD3, IL1RAP, POU4F2, RAB21, SEMA4D, FXR2, PAFAH1B1, SLITRK4, ANKRD27, EGR2, SEMA7A, CDH2,
PRKCH, EPHA7, RASSF10, SOX8, SERPINF1, KDM1A, VIM, RAPGEF2, SIRT2, OBSL1, MEST, SS18L1, RNF10, CX3CR1, DHX36, CAPRIN2, APPL2, CUX2, OPRM1, NEFL, PRKCI, CAPRIN1, CAMK2B, PRTG, HMGB2,
TGFB1, ELAPOR2, ISLR, SLITRK2, ASCL2, SNW1, NOTCH1, PAX6, KIF14, YTHDF2, CLSTN3, CNTF, IL1B, SLITRK3, WNT2, PLXND1, CBLN1, LHX2, GHRL, JUP, NUMBL, NOG, FBXW8, TMEM98, HES2,
GRID2, CDKL3, SORL1, NAP1L1, FEZF1, TPPP, HEY1, BMPR2, RELN, TENM4, PLXNB3, ZNF365, MAP6, ZFYVE27, IGDCC4, PTN, PLXNB1, GPER1, MEGF8, PTPN13, SEMA4A, CDK18, PLAG1, GDI1, EPHB2,
SLITRK6, SOX10, DCT, S100A10, FXR1, NCMAP, SERPINE2, DYNLT1, GDPD2, LDLR, CCL11, WNT5A, IFNG, IL34, CTNNB1, LOC112445824, MAP3K13, IL6, ARHGEF2, SRPX2, HLTF, SLIT2, PCM1, GORASP1, NOS1,
SLITRK1, EPHB1, NKX6-2, TWF2, LRP4, ZPR1, DIP2B, VSTM5, LRRC4B, EFNA5, HELT, MAG, MME, TNFRSF21, SYNDIG1, TGM2, RNF220, ZNF335, SHOX2, SEMA3G, DSCAM, BHLHE40, SLITRK5, LRP2, NUMB

Identifier: GO:0051960
Parent terms: is a regulation of multicellular organismal development
Regulates: regulates nervous system development
Child terms with annotated genes: regulation of myelination (17); regulation of neurogenesis (117); negative regulation of nervous system development (37); positive regulation of nervous system development (93)
